Organism: Mus musculus
Source: Mouse Genome Informatics, Mammalian Phenotype annotations of single-gene genotypes

Genes whose perturbation gives this phenotype (11):
- Fgf10 (fibroblast growth factor 10): Fgf10<tm1Wss>/Fgf10<tm1Wss> PMID:15199404
- Fgf9 (fibroblast growth factor 9): Fgf9<tm1.2Zqch>/Fgf9<tm1.2Zqch> PMID:33959039
- Fgfr2 (fibroblast growth factor receptor 2): Fgfr2<tm1.1Dsn>/Fgfr2<tm1.1Dsn> PMID:15199404
- Gas1 (growth arrest specific 1): Gas1<tm1Fan>/Gas1<tm1Fan> PMID:17525797
- Osr2 (odd-skipped related 2): Osr2<tm1Jian>/Osr2<tm1Jian> PMID:15175245
- Prickle1 (prickle planar cell polarity protein 1): Prickle1<m2Ingm>/Prickle1<m2Ingm> PMID:24689077
- Shox2 (SHOX homeobox 2): Shox2<tm1Ypc>/Shox2<tm1Ypc> PMID:16141225
- Six2 (sine oculis-related homeobox 2): Six2<tm3(EGFP/cre/ERT2)Amc>/Six2<tm3(EGFP/cre/ERT2)Amc> PMID:31765609
- Tbx1 (T-box 1): Tbx1<tm1Bld>/Tbx1<tm1Bld> PMID:26689739
- Tbx2 (T-box 2): Tbx2<tm1.1(cre)Vmc>/Tbx2<tm1.1(cre)Vmc> PMID:19769959
- Tmem107 (transmembrane protein 107): Tmem107<tm1Lex>/Tmem107<tm1Lex> PMID:28954202

Phenotype: abnormal palatal mesenchymal cell proliferation
any anomaly in the ability of the cranial neural crest derived mesenchymal cells located in the palate to undergo expansion by cell division
Identifier: MP:0021215
Parent terms: is a abnormal palate development
